Organism: Mus musculus
Source: TransmiR v3, ChIP-seq

Level 1: binding at a predicted promoter (1):
mmu-mir-101c

Transcription factor: Meox2 (mesenchyme homeobox 2)
